Gene list: Norovirus Hu/GII.4/NIHIC11.3/2013/USA protein p48 (gene: POL)
Species: Homo sapiens
Database: Enrichr library Virus-Host PPI P-HIPSTer 2020
Set type: human proteins that interact, or are predicted to interact, with a virus or viral protein
Resource: http://phipster.org/

Genes (44):
ARHGEF11, ARHGEF4, BAG3, BRCA1, CD8A, CDK2, CTNNB1, DAAM1, DIAPH1, EGFR, ELAVL1, ENAH, ESR1, EVL, EZR, FASLG, FBXO11, FMNL1, FN1, GRB2, GSK3B, HSP90AA1, HSP90AB1, HSPA5, ITGA4,
LILRB1, MEX3C, MSN, NPM1, PDE4D, PFAS, SNRPE, SRC, SRPK2, STAT1, STAT3, SUMO2, TARS1, TRIB3, TRIM28, VARS1, VCAM1, WASF1, YLPM1
